Organism: Arabidopsis thaliana
Source: UniBind robust binding sites (part 2 of 3)
Method: ChIP-seq peaks with a well-placed motif match, within 1000 bases of a transcription start site

Genes with a site, most supported first, continued:
PRA8, MIR823, AT3G02775, AT3G13910, AT3G02805, AT3G02815, AT3G13980, AT3G02825, NF-YA6, AT3G14067, AT3G14172, AT3G14240, AT3G14280, PME3, RTFL10, AT3G14560, CYP72A11, AT3G02995, SWEET2, AT3G14840, AT3G14880, AT3G15040, AT3G15070, AT3G15080, HCF243,
AT3G15115, ERF4, AT3G15300, AT3G15350, AT3G15351, AT3G15356, MT3, AT3G15380, AT3G03125, AT3G15518, AT3G15570, AT3G15578, AT3G15630, AT3G15635, AT3G15690, AT3G15770, AT3G15810, AT3G03195, AT3G15940, NAI2, PDX1.2, PDIL1-6, AT3G16117, AT3G16120, AT3G16175,
AT3G03225, AT3G16210, AT3G03285, JAL33, JAL34, JR1, MPPalpha, IQD26, AT3G03345, PLDP1, AT3G03375, TPR2, AT3G16940, HCF107, AT3G17070, AT3G17090, AT3G17350, YSL5, ENA, CNBT1, PAP17, AT3G17800, PYD1, RLK902, JAZ3,
AT3G17940, AT3G17950, XPL1, AT3G18060, BGLU43, AT3G18170, AT3G18210, AT3G18215, AT3G03645, AT3G03655, AT3G18291, AT3G18295, AT3G18300, AT3G03665, AT3G18350, AT3G03675, ATSYTF, AT3G03685, AT3G03695, ASPG1, AT3G03705, NUC-L2, AT3G18620, AT3G18640, AT3G18670,
AT3G18680, AT3G03745, MKS1, PUB29, AT3G03765, AT3G18775, ACT2, PERK6, AT3G18815, RAB7B, Tic62, AT3G19000, AT3G19002, AT3G19030, AT3G19035, RBP47B, KRP6, ATG2, AT3G03805, AT3G19340, AT3G19400, ATCAD4, AT3G03925, AT3G19895, STP4,
AT3G19990, AT3G03935, AT3G20015, CYP705A15, PUM5, AT3G20260, AT3G20270, EHD1, ERF7, CPK9, PAP18, AT3G20820, NF-YA9, PSBTN, RBL, NADK1, ZML1, MSR1, PGR7, AT3G21215, MKK5, 4CL2, GLTP3, AT3G21540, UGT84A2,
AT3G21620, AT3G04145, AT3G21690, ICL, HYR1, AT3G21960, AT3G22072, AT3G22104, AT3G22150, FHY3, IQD5, AT3G22220, AT3G22810, CLL1, HSFA6B, IAA2, MYB15, AT3G23320, AT3G23325, MIR853, AT3G23480, CYN, AT3G23600, AT3G23690, AT3G23750,
AT3G23880, AT3G23930, AT3G24120, AT3G24190, AT3G04645, AT3G24490, AT3G04685, MSH7, MBF1C, AT3G04775, AT3G24612, AT3G24614, AT3G24615, AT3G24715, AT3G24760, AT3G04815, AT3G24929, AT3G25030, AT3G25400, LAG1, AAPT2, AT3G25590, AT3G25600, CHUP1, AT3G25700,
AOC1, CLE27, AT3G26100, AT3G04975, AT3G04985, CYP86C2, CYP71B19, CYP71B20, CYP71B23, AT3G26240, CYP71B34, CYP71B35, CYP71B37, AT3G26340, AT3G26450, AT3G26550, AT3G26700, AT3G26720, AT3G26730, CCL, AT3G26934, AT3G27050, AT3G27090, CLC-B, UKL2,
G6PD5, AT3G27350, AT3G27355, AT3G27390, ATN1, ATPK7, AT3G27590, AT3G05275, MDAR4, UMAMIT46, UMAMIT44, AT3G28310, AT3G28420, AT3G28690, AT3G28710, AT3G05605, AT3G28940, AT3G29033, NAC3, AT3G05655, AT3G29140, AT3G05715, CM1, SDR4, AHP2,
P1R3, AT3G29580, AT3G30165, AT3G06295, DAYSLEEPER, AT3G42570, AAO2, AT3G43670, BPM6, AT3G43960, NEK6, CAF1a, NIT1, AT3G06775, AT3G44630, PSK3, AT3G44950, AT3G45093, AT3G45110, AT3G45210, AT3G45230, MLO3, AT3G45310, AT3G45530, AT3G45577,
AT3G07205, TET3, NAXT1, AT3G45700, AT3G45950, AT3G45955, EXLA1, ADF2, HERK1, AT3G46490, MBD5, TRFL1, AT3G46610, AT3G07505, MIR5651, AT3G46630, PCL1, AT3G07545, RABA2c, AT3G46960, ftsh7, AT3G47160, ASN1, AT3G47341, PEX11B,
CDF3, AT3G47560, AT3G47570, TCP14, AT3G07795, AT3G47670, AT3G47675, AT3G07805, ABCA2, PUB39, AT3G47830, AT3G07895, AT3G48200, MIR861, AT3G07915, WNK3, CYP71A26, CYP71A24, CEP3, KING1, AT3G48540, AT3G48600, AT3G48745, CDC2, AT3G48760,
AT3G48790, AT3G48800, AT3G48810, AT3G48980, AAE3, AT3G49000, AT3G49210, AT3G49520, AT3G49650, AT3G49730, AT3G49744, ARLA1C, VDAC5, AT3G49925, LBD38, AT3G49970, AT3G50040, AT3G50140, KICP-02, AT3G50280, AT3G50380, AT3G50390, HR1, SNRK2.2, AT3G50505,
LBD28, AT3G08125, AT3G08130, AT3G50690, MIR8167c, BEH1, CML41, AT3G50800, AT3G50810, COR413-PM2, AT3G50840, HB28, LPPepsilon1, MUR1, AT3G08185, AT3G51180, AT3G51330, AT3G08200, AT3G51400, TMT3, AT3G51500, AT3G51510, WNK5, AT3G08205, AT3G51700,
AT3G51710, AT3G51720, AT3G51730, G4, SAC8, CPK13, HMGB1, SULTR3;1, HSFA7A, AT3G51980, AT3G51990, AT3G52060, AT3G52070, SEX4, AT3G52285, ABCG27, AT3G52350, AT3G52360, FLA15, PAD4, PUB22, AT3G52460, AT3G52526, AT3G52740, BGAL2,
VSR1, FBA8, AT3G53010, RIP3, AT3G53400, AT3G53640, AT3G53650, AT3G53810, AT3G53960, AtIPCS1, AT3G54100, PUMP1, PTR1, AT3G54200, SCR, AT3G54290, AT3G54360, AT3G54363, AT3G54400, AT3G08390, AT3G08395, AT3G54440, BZIP25, AT3G54625, AT3G54680,
AT3G54790, AT3G54800, BME3, AT3G08430, AT3G54830, AT3G54930, pPLAIIIbeta, PGPS2, AT3G55060, AT3G55140, MKP1, AT3G55290, AT3G55570, P5CS2, CCR3, CSLA14, AT3G56050, AT3G56060, AT3G56080, AT3G56085, AT3G56200, AT3G56230, AT3G56250, AT3G56260, AT3G56270,
AT3G56320, AT3G56330, AT3G56350, AT3G56360, AT3G56370, WRKY70, AT3G56480, AT3G08715, CAM3, AREB3, AT3G08765, AT3G08795, CRD1, AT3G08805, SIP2;1, PIP5K4, AT3G08815, AT3G08825, ARR9, AT3G57060, AT3G57062, BOP1, ACA11, AT3G08915, CPK32,
AT3G57540, NAGK, AT3G57570, AT3G57630, AT3G08965, AT3G57780, AT3G57930, AT3G57940, AT3G58035, SINAT2, AT3G58560, SHP1, GAUT15, AT3G59020, TT12, AT3G09185, PIL6, AT3G59110, AT3G59130, PRN, AT3G59470, AT3G59650, AT3G59680, AT3G09245, AT3G59730,
AT3G59850, ARGOS, GDI2, AT3G59923, AT3G59926, AT3G60050, AT3G60060, AT3G60238, UCC3, AT3G60290, SHOT1, AT3G09425, AT3G09435, HAM2, MAP65-4, AT3G60850, MIR1888b, CYP76C7, NTMC2T4, PP2-A13, BAP1, MYB17, AT3G61420, PIP1A, CYSC1,
LHCA2, AT3G61480, AT3G61490, SLD1, HWS, POB1, AT3G61610, AT3G09685, AGP20, AT3G61750, AT3G61755, AT3G61790, AT3G61800, AT3G61840, AT3G61962, NGA2, AT3G62000, ROC4, AT3G62060, AT3G62110, AT3G62120, LCD, AT3G09755, AT3G62200, AT3G62310,
AT3G62320, TBL6, AT3G62400, AT3G62499, ATERDJ3B, MYB11, AT3G62640, AT3G62650, GATL7, AT3G09855, AT3G09865, ATL5, AT3G62695, AT3G62735, BGLU7, AT3G62860, AT3G62940, AT3G63020, MBD4, RTFL14, AT3G63090, AT3G63093, CYCP1;1, RANGAP1, TKL,
AT3G63210, BIL4, AT3G09965, TTA2, AT3G63510, EDA34, AT4G00305, CRCK2, RHB1A, RLK4, CYP86A2, TRM15, AT4G00500, AT4G00520, DGD2, KEA2, FRI, RH8, AT4G00700, BSK3, SK32, AT4G00755, AT4G00810, AT4G00893, AT4G00895,
ECA2, AT4G00905, CPL3, GT72B1, TBL26, AT4G03855, GBF2, AT4G01140, AT4G01150, AT4G01330, AT4G01400, AT4G01410, AT4G01460, MYB55, AT4G01860, AT4G01865, STP7, AT4G02055, PRL, AT4G02120, GATL6, AT4G04065, AT4G02170, AT4G04085, AT4G04115,
AT4G02360, AT4G02370, SAG21, MIR2936, AT4G02420, AT4G02480, AT4G02540, MLO1, AT4G02620, AT4G02630, SULTR3;2, NET1C, AT4G04285, AT4G02715, AT4G02725, PSAD-1, AT4G02880, AT4G04305, ABP1, BSM, MIR826a, AT4G03040, MIR826b, AOP1, RBP-DR1,
AT4G03113, GRH1, AT4G03200, PETC, SYP123, AT4G04505, SRF3, AT4G04625, DFL2, AT4G03490, AT4G03500, RbcX1, CPK21, CPK23, AT4G04750, MSRB5, AT4G04995, AT4G04925, GSL1, AT4G04985, NDB2, AT4G05070, AT4G05071, PSBQ-2, UBQ10,
IBR1, CSLC12, AT4G05285, KNAT1, SAH7, AT4G08850, FBW2, AT4G09500, AT4G09520, AT4G09649, ATPD, AT4G09810, AT4G09965, AT4G09970, AT4G10130, AT4G10140, NIP5;1, AT4G10910, UGE5, AT4G10970, AT4G11020, TBL23, TUF, AT4G11190, AT4G11211,
TOPP7, AT4G11355, RHA1B, AT4G05895, AT4G11547, AT4G11550, AT4G11560, AT4G11570, AT4G11610, HMGS, AT4G11870, PGRL1B, AT4G05940, AT4G12220, AT4G12230, CYP706A5, TPPF, ORP2B, ENODL19, AT4G12890, scpl20, AT4G13040, AT4G13050, AT4G13100, AT4G13110,
AT4G13160, AT4G06010, AT4G06015, AT4G13245, LRX3, NIG, AT4G13540, UNE16, PRR2, RALFL31, AT4G13955, AT4G14000, RALFL32, AT4G14020, XTH15, AT4G14200, AT4G14260, AT4G14270, AT4G14290, AT4G14300, AT4G14380, ACD6, AHL20, IAA14, MDA1,
AT4G14650, CLL2, AT4G14740, AT4G14746, AT4G06280, AT4G14819, AT4G14820, HSP1, AT4G14900, AT4G14930, AO1, TUA6, MAPR4, AT4G14990, SDG2, BAM5, AT4G06295, BBX30, CYP702A3, ATB' GAMMA, RTL1, UGT84A1, PPDK, AT4G15545, AT4G15610,
AT4G15765, AT4G06335, RALFL33, ESD4, AT4G16060, COBL7, ARA1, SPK1, AT4G16355, AT4G16360, AT4G06390, AT4G16380, AT4G16447, INT4, AT4G06425, AT4G16748, AT4G16770, AT4G06675, RABB1a, AT4G17280, NS1, TIP2;2, AT4G17430, AT4G17440, AT4G17470,
AT4G17520, AT4G17610, AT4G17612, AT4G17680, AT4G17765, MIR160b, MYC4, AT4G17960, AT4G17975, NAC071, APRR2, AT4G18030, AT4G18110, SSP4b, AT4G18150, KCO6, GOX3, DEG5, LSH9, CIPK12, BIN2, RABA1d, AT4G18820, HSF A4A, BEH3,
AT4G06860, AT4G18970, AT4G18975, AtS40-3, AT4G19110, ERD3, AT4G19200, AT4G06880, MIR168a, AT4G06885, AT4G19420, AT4G06895, AT4G19440, AT4G19670, AT4G06910, MIR4240, AT4G19860, PTAC9, GALS3, AT4G20460, AT4G20470, AT4G20770, CML42, AT4G20820, AT4G20830,
AT4G20835, AT4G20840, TUB9, AT4G20930, AT4G20935, ZAC, AT4G21215, ATK1, PSBQA, B120, AT4G21450, FBS2, AT4G21515, VPS28-1, AT4G21620, BGLU47, AT4G21870, AT4G21880, AT4G21930, PRXR1, AT4G21970, AT4G22120, SRF8, EBS, ISU1,
AT4G22230, IM, MRB1, AT4G22290, ORP2A, LPPbeta, AT4G22560, CYP706A1, CYP706A2, AT4G22770, AT4G22790, AT4G07105, ESP, AT4G22980, AT4G23000, AT4G07110, GSH1, CRK11, AT4G23205, AT4G07115, AT4G23390, PIP1;5, AIRP1, CDPK6, CHX17,
AT4G23730, AT4G23740, CRF2, AT4G23780, TBL24, AT4G07190, NdhS, AT4G23895, CSLG3, AT4G07215, AT4G07220, AT4G07225, AT4G24100, AT4G24110, SLY1, VEP1, ACBP3, AT4G24231, EMB140, AT4G24275, AT4G07255, AT4G24350, AFB4, CIPK8, HB22,
AT4G24730, FC2, AT4G24790, AT4G07285, AT4G24805, TPD1, AT4G25030, AT4G25070, AT4G25250, AT4G25260, AT4G25280, AT4G25315, SHB1, TBL18, SAP10, AT4G25390, AT4G25400, AT4G07375, AT4G25410, AT4G25433, SLK1, ACYB-2, AT4G25580, FIB2, ACD1-LIKE,
AT4G25660, GPP1, AT4G25845, ORP4B, AT4G25890, AT4G25900, AT4G25980, AT4G26060, MEK1, RPS2, CK1, AT4G26130, BGAL12, AT4G07545, AT4G26255, AT4G07575, AGP13, AT4G26380, AT4G26480, AT4G26483, CPSUFE, UKL4, AT4G26542, CBL3, D6PKL1,
AT4G26660, MAP65-2, AT4G26770, AR192, AT4G26790, AT4G26810, AT4G26860, AT4G26870, AT4G07715, AT4G26910, ACO2, AT4G27090, AT4G27100, ATK2, HTA2, RMA3, AT4G27480, RRP41L, AT4G27595, TAP38, AT4G07905, BGLU9, AT4G27840, AT4G27845, AT4G27875,
AT4G27880, AT4G28030, UMAMIT33, AT4G28085, AT4G07985, AT4G28100, AT4G28260, AT4G28290, MAN5, AT4G28330, CKL6, NPGR2, PSB28, AT4G28690, AT4G28840, NINJA, AT4G28915, AT4G29030, AT4G29037, RPT2a, PAP2, AT4G29103, SNF7.1, PFK1, AT4G29270,
LCR23, PRF4, PFN2, AT4G29440, ACHT2, AT4G08205, AT4G29700, MTO2, AT4G30000, AT4G30010, LCR63, AT4G30097, AT4G30100, HMA3, AT4G30130, AT4G30260, AT4G30370, AT4G30380, AT4G30390, AT4G30460, GGP1, BRS1, AT4G30620, AT4G30630, AT4G08305,
AT4G30650, AT4G30660, AT4G30670, MIR5634, AT4G30750, AT4G30760, scpl29, UBP24, AT4G30900, WRKY32, AT4G30940, AT4G31130, AT4G31420, AT4G31430, AT4G31450, AT4G31510, WRKY11, AT4G31650, AT4G31740, WIN2, WRKY18, AT4G31875, AT4G08585, AT4G08595, AT4G31960,
AT4G08635, AT4G32060, Phox4, VAMP711, AT4G32160, PDE334, AT4G08665, AT4G32272, AT4G32285, AT4G32290, AT4G32342, AT4G32350, AT4G32370, SHS1, CESA1, AT4G32480, SHM3, AME3, AT4G32750, AT4G32760, AT4G32930, CBL10, GLDP1, EDA39, AT4G33150,
AT4G33160, AT4G08775, FAB1A, AT4G33440, BCA5, AT4G33625, EX1, AT4G33700, AT4G33740, AT4G08835, AT4G08845, AT4G33985, ABF3, AT4G34090, CER9, UGT73B3, AT4G34180, CAD5, ALDH3I1, KCS16, FUC95A, AT4G34270, AT4G34280, AT4G08965, AT4G34320,
HDR, AT4G34360, XLG2, AT4G34412, AT4G34415, AGB1, AT4G34480, CIB1, AT4G34540, SSR16, AT4G09015, ASE2, AT4G34750, ROC5, XDH2, AT4G34910, AT4G34920, SLP2, HIPP25, AT4G09075, AT4G09085, AT4G35160, AT4G09125, LOG5, BSK1,
AT4G35240, IDH1, AT4G35270, PIRL4, AT4G35485, MRPL11, AT4G35510, NTL9, AT4G35660, AT4G35720, LTO1, SEN1, STY17, RTFL6, AT4G35785, PLDDELTA, ACO1, GB2, AT4G35870, AT4G35880, FD, FBS4, AT4G35940, CSDP1, AT4G36032,
J11, GATA7, AT4G36500, AT4G36530, BEE2, AT4G36770, RCE1, GGPS1, AT4G36808, HOS3-1, IRX14, SPT, AT4G36945, AT4G36980, AT4G37100, AT4G37250, MYB73, AT4G37445, SRFR1, AT4G37550, HLS1, AT4G09515, ACA2, AT4G09575, AT4G09605,
AT4G37690, SQE3, AT4G09675, AT4G38030, AT4G38040, AT4G38060, FRS5, EXLA2, AT4G38401, AT4G38405, AT4G38410, sks9, PLC1, AT4G38545, AT4G38550, PIS2, FP6, MYB4, AT4G38670, AT4G38730, PRP4, AT4G38900, EDS5, VHA-A3, RD19,
AT4G39170, AT4G39195, CAD9, CESA2, AT4G39360, BRI1, PLS, AT4G39420, CYP96A9, CYP96A12, AT4G39600, AT4G39630, GGT1, AT4G39670, PnsL4, AT4G39795, MIR5658, AT4G39840, AT4G39900, AT4G39930, AKN2, AT4G40030, LAC8, AT5G01075, AT5G00735,
AT5G00740, AT5G01300, PDC3, AT5G00760, mSFC1, TBL3, AT5G01365, AIRP2, LECRKA4.2, AT5G01660, AT5G01670, AT5G01700, AT5G00785, AT5G01710, AT5G01720, AT5G01740, AT5G01790, AT5G01800, SAUR21, AT5G01850, SIS, AT5G02025, RPL, AT5G02170, PCS1,
FHL, AT5G02230, AT5G02330, AT5G02350, MT2B, AT5G02385, ALG10, AT5G02435, AT5G02440, AT5G00850, AT5G00855, Hsp70-2, AT5G02580, AT5G02615, ANK1, SGR9, CDL1, AT5G03010, AT5G03130, AT5G00905, CPUORF47, UBQ3, LOG6, AT5G03310, AT5G03330,
AT5G03350, AT5G03380, AT5G03390, AT5G03460, ATMDAR2, SBE2.2, AT5G03660, AT5G03668, TRM28, PTL, AT5G00935, AT5G04045, ACA3, PKS4, AT5G04250, CYP84A4, AT5G04480, PDK1, DME, SIR, ACR12, AT5G04750, AT5G04830, AT5G04840, UBC22,
AT5G05085, CEV1, AT5G05180, AT5G05250, AT5G01045, CHIL, AT5G05280, AT5G05285, AT5G05300, AT5G05310, AT5G05330, UGT76C1, RBE, AT5G06220, AT5G01235, AT5G01245, AT5G06270, AT5G06280, 2-Cys Prx B, AT5G06400, NF-YA10, ABCG22, AT5G06790, AT5G06865, PGIP2,
AT5G06930, AT5G07020, AT5G07080, EMS1, BON2, AT5G07360, IPK2a, PMSR2, AT5G01425, AT5G07770, AT5G07940, E13L3, AT5G08060, SOB5, AT5G01505, AT5G01515, AT5G08180, MIR834, AT5G08300, TCP11, AGAL2, FTRA2, AT5G08505, AT5G08510, AT5G08520,
AT5G08560, AT5G08565, AT5G08580, SNRK2.1, AT5G01565, AT5G01575, MIR166d, AT5G09460, AT5G09850, THO1, CESA5, AT5G09880, AT5G09975, AT5G09976, PROPEP5, TGA4, AT5G10070, AT5G10080, AT5G01655, AT5G10160, SULTR2;1, AT5G10190, AT5G10200, ASN3, AT5G10400,
AT5G10410, AGP4, AT5G10570, AT5G01825, AT5G10740, AT5G10745, AT5G10750, AT5G10770, UBP22, CBSX3, CIPK5, MIR156d, AT5G10946, AT5G10960, AT5G11000, AT5G11080, SPS2F, AT5G11230, AT5G11250, AT5G11420, AT5G11470, AT5G11475, GulLO3, AT5G11550, AT5G11560,
AT5G11565, NADP-ME2, AT5G11720, AT5G11730, AT5G01885, NDL2, KEA6, AT5G11810, AT5G11930, AT5G01925, AT5G12043, AT5G12050, MSL10, PYD2, TUB6, AT5G12440, 5-FCL, AT5G13100, GILP, AT5G13200, SFC, AT5G13310, AT5G13500, ZIF1, ZIFL1,
AT5G13880, AT5G02125, AT5G13940, AT5G02135, AT5G14110, AT5G14120, MPL1, IMD1, AT5G14210, AT5G14230, AT5G14290, CXE16, AT5G14330, AT5G14350, AT5G14390, AT5G14410, AT5G14440, AT5G14450, AT5G14480, AT5G14610, DRM2, AT5G14680, AT5G14690, AT5G14710, AT5G14720,
AT5G14770, FDH, AT5G14880, AT5G02335, TDP1, AT5G15175, AT5G15180, AT5G15200, AT5G15260, AT5G15320, DND1, GAUT14, AT5G15780, SEP1, AT5G15950, AT5G02485, AT5G02495, AT5G02515, AT5G16120, AT5G16140, PGLCT, AT5G16170, AT5G16200, AT5G16230, CAC1,
AT5G16430, IPP1, PFA-DSP5, AT5G16550, AT5G02555, KAN, AT5G16680, ORC3, AT5G02595, SYP21, BPA1, AT5G16920, GAD, AT5G17460, RGL3, AT5G17500, AUG7, AT5G17630, AT5G02765, AT5G17700, WOX12, AT5G17820, AT5G17840, AT5G02805, AT5G18015,
SAUR20, SAUR22, SAUR23, SAUR24, AT5G18085, NCBP, APRL7, AT5G18150, AT5G18490, AT5G18590, AT5G18650, BMY3, SPL7, AILP1, AT5G03045, ECR1, TSC10B, APL1, AT5G19230, AT5G19240, AT5G19300, CLT1, AT5G19390, CDPK19, NUDT20,
AT5G19490, AT5G19500, AT5G19590, AT5G19740, AT5G19760, TUA3, AT5G19860, AT5G19875, GONST4, RPT6A, AT5G20060, HBP5, SPX1, AT5G03155, XIK, AT5G20500, AT5G20580, TBL5, AGG3, AT5G03185, COPT5, AT5G20660, AT5G20670, TBL16, AT5G20740,
CIPK26, AT5G21900, AT5G21950, AT5G22315, ELM1, AT5G22355, AT5G22390, AT5G22505, AT5G03465, AT5G22608, emb1211, AT5G22730, AT5G22820, MGT10, AT5G22920, MYB37, AAE17, MIR162b, TK1b, AT5G03575, SCPL34, PFD5, AT5G23460, AT5G23520, CDPK9,
RPS11-BETA, AT5G23750, AT5G23820, AT5G24000, AT5G24010, AT5G24100, AGP41, AT5G24210, AT5G24230, MEB2, SS1, AT5G24355, IRE1-1, EMB2024, AT5G24580, AT5G03785, LSU2, AT5G24690, AT5G24710, AT5G24735, AT5G24760, VSP2, MIR169b, AT5G24879, AT5G24880,
CYP714A1, AT5G25030, AT5G25040, AT5G03915, CYP71B11, AT5G25170, AT5G03945, AT5G25240, AT5G25360, AT5G03985, DGR2, AT5G04015, AT5G25510, AT5G25520, AT5G04115, AT5G25920, AT5G04185, AT5G25940, AT5G26146, MIR156f, AT5G26160, AT5G26270, AT5G26330, MSS1, AT5G26740,
MYB86, SK 11, AT5G26840, TRM8, AGL93, AGL53, AT5G27430, DEG14, AT5G27850, AT5G27930, AT5G04595, AT5G04605, AT5G27950, NEK3, AT5G28295, AT5G28610, WRKY74, PHL1, AT5G32450, AT5G33280, AT5G33300, AT5G35180, AT5G35370, AT5G35375, AT5G35460,
AT5G35525, AT5G35560, GS2, AT5G35730, AT5G35732, AT5G05275, AT5G05295, AT5G35995, HCF109, scpl1, PP2C74, AT5G36920, AT5G36925, ARF8, RVE2, AT5G37540, AT5G37550, AT5G37590, AT5G37610, AT5G37740, AT5G37750, TCH2, AT5G37790, AT5G05585, AT5G38240,
AT5G38400, AT5G05755, AT5G38510, AT5G38520, TSBtype2, AT5G38540, AT5G38550, AT5G05855, bZIP43, AT5G39090, AHP3, AT5G39560, AT5G39570, NAC6, PRE1, AT5G39970, AATP1, AT5G40660, AT5G40670, AT5G40690, AGP24, CLC-A, AT5G40960, AT5G41050, AT5G41060,
AT5G41071, AT5G41180, XPB1, BTI3, AT5G41605, AT5G41612, AT5G41780, AT5G41800, MIR166e, AT5G41908, MED10A, AT5G41920, AT5G42000, ABIL4, AT5G42092, BG_PPAP, PER64, AT5G42530, AT5G42620, AOS, AT5G42785, AT5G42860, COR27, AT5G06425, AT5G42940,
AT5G42950, AT5G43020, RD21B, ZF3, SPL2, AT5G43310, ckl8, c-NAD-MDH2, AT5G43420, AT5G43450, AT5G43455, AT5G43460, RPP8, AT5G43480, PnsB5, APS4, AT5G43920, HOT5, AT5G43960, TOM22-V, AT5G44040, AT5G44050, CAD1, AT5G44080, CBP20,
TUB4, AT5G44345, AT5G44410, AT5G44440, CML43, AT5G44530, AT5G44574, AT5G44860, AT5G45120, AT5G45275, AT5G45290, BMY2, MIR168b, RPA70C, maMYB, AT5G45430, AT5G45470, AT5G45475, AT5G45480, AT5G45490, AT5G45580, AT5G06745, AT5G45730, AT5G45790, AT5G45840,
NUDT11, AT5G45990, APE2, CUL4, AT5G06785, KAT1, AT5G46295, AT5G46297, FLS2, AGD9, AT5G46890, AT5G46900, AT5G46910, LON2, CBL9, LIL3:2, BI1, GATA27, AT5G47180, AT5G47190, RAB1A, ERF2, AT5G06965, AT5G06985, AT5G06995,
AT5G07005, TIP2;3, AT5G47455, AT5G47490, RABA5a, AT5G47540, AT5G47550, mtACP3, AT5G47730, AT5G47740, FRA1, AT5G47830, AMK2, AT5G47940, CYP705A5, AT5G48320, RUG2, AT5G07095, AT5G07105, AT5G48412, AT5G48465, AT5G48470, AT5G48500, AT5G48540, HINT3,
AT5G48620, AT5G48657, AT5G48660, LATE, AT5G07325, AT5G49060, AT5G49100, AT5G49138, WRKY48, GH9A1, AT5G49760, AT5G49800, CLC-C, AT5G49900, cpHsc70-2, AFB5, AT5G07585, AT5G07595, AT5G50170, QS, AT5G50350, AT5G50360, AT5G50361, EXO70F1, AT5G50420,
AT5G50423, UBC33, AT5G07635, AT5G50443, AT5G50780, AT5G50900, CLPC1, FUM2, AT5G51105, MOL1, AT5G51410, AT5G51670, AT5G07815, AT5G07825, AGL71, AT5G51880, AT5G51910, CBF4, AT5G07855, BAG1, RUP1, AT5G52280, CYP96A4, AT5G52430, HCF106,
AT5G52840, AT5G52880, AT5G07915, AT5G07935, AT5G52930, AT5G07955, RCAR3, AT5G07995, AT5G53480, AT5G53830, AT5G53880, AT5G53910, AT5G53920, AT5G53940, AT5G54020, OMT1, AT5G54240, AT5G08205, PBP1, Fh5, G18F, THI1, AT5G54850, AT5G54855, PDC2,
AT5G54970, AT5G54980, AT5G55070, RAN4, AT5G55180, NHX3, SVL1, AT5G55530, AT5G55620, AT5G55640, BAM4, FLA1, AT5G55770, AT5G55860, AT5G55960, AT5G56240, WRKY2, AT5G56350, AT5G56460, AT5G08585, AGP14, AT5G08595, AT5G56555, AT5G08605, AT5G56710,
c-NAD-MDH3, NDL1, AT5G56790, AT5G56850, AT5G08645, GNC, AT5G56980, ckl12, AT5G57040, AT5G57070, AT5G57100, AT5G57123, ORP4C, AT5G57270, RID2, AT5G57580, AT5G57610, AT5G08725, CIPK21, AT5G57670, AT5G08765, GDU3, AT5G57710, AT5G57750, AT5G57760,
AT5G08775, P1R1, AT5G57960, AT5G57970, AT5G08815, AT5G58090, AT5G58100, ROS3, PHOT2, AT5G08830, NET4A, SIP1, AT5G58410, CHX25, AT5G58510, AT5G58520, EOL2, FOLK, AT5G08845, ATL63, PMR5, AT5G58610, AT5G58784, AT5G58787, AT5G58790

Transcription factor: ATHB-5 (homeobox protein 5)
